# GATA2 G1E mm9

Organism: Mus musculus
Source: Enrichr library ENCODE TF ChIP-seq 2015
Set type: target genes near binding peaks of a transcription factor in ChIP experiments
Resource: http://genome.ucsc.edu/ENCODE/downloads.html

Genes (422):
Slc43a3, Uqcrq, 2810429I04Rik, Rpp25, Ak8, Epor, Arl4c, Btg2, Tph1, Acsl4, Macroh2a3, Ppp1r12c, Ak1, Trim58, Myog, Taco1, Mir5123, Trex1, Tef, Shisa4, E230016M11Rik, Ddx39a, Klk1b24, Mavs, Zfp553,
Mtch1, Tab3, Pdcd4, Nme6, Mtmr7, Zbtb8os, H2-Q1, Fpgs, 4933440J02Rik, Fcrlb, 1600014C10Rik, Dnajb6, Stk40, B930059L03Rik, Spata31e2, Oxct2b, Got1, Ptprv, Hspa1l, Mrpl53, Pole, Akp3, Ankrd61, Spmip11, Tnfaip2,
Dapk3, Adpgk, Txnip, Jade1, Fam227b, Cxcl14, Rabep2, Tgfb1, Atp6v1h, Usp5, Rps29, Mknk2, Kptn, Crybb1, Ccn2, Mcpt1, Eif1, Spaca9, Nxpe4, Uap1, Kif2c, Actn3, Rrs1, Alyref, Tmem250,
Per2, Scrt1, Rapgefl1, Hscb, Pkd2l2, Ciz1, Ift20, Crip1, 9330020H09Rik, Cep68, Senp7, Tefm, E130215H24Rik, 4933433G15Rik, Crygf, Ublcp1, Tedc2, Ints9, Tmem44, Lsm4, Itsn1, C2cd4d, Ankmy2, Chst11, Pi16,
Zrsr2-ps1, Comtd1, Plekha4, Med13l, Gse1, Spi1, Arl4a, Slc38a10, Dll4, Tmod3, Nprl3, Gm833, Mok, Rala, Coro7, Slc4a1, Krtap10-10, 1700067K01Rik, Sema6c, B930018H19Rik, Il9r, Noct, Gm2061, Ugt1a1, H3c1,
Or5ac25, Cipc, Nrros, Pxn, F2, Ecrg4, Rac2, Frrs1, H1f1, Kctd14, Nhlrc4, Pigq, Rgs13, Neat1, Ifngr2, Ttc34, Cdca3, Mfsd2b, 4930522O17Rik, Eif3d, Xrcc6, Npc2, Speer4f1, Pheta2, Zfp821,
Tlcd4, Pxmp2, Atp1a3, Tas1r2, Baz1a, Nsmaf, Krtap10-31, Amdhd2, Slc13a2, Cpox, Calr, Bglap2, Vmn1r176, Rab8a, Slc30a10, Mapk6, Rbbp4, Il4, Diaph3, Gal3st1, Krtap10-20, Adgre5, Atp8a1, Phykpl, Rmdn3,
Asic4, Phf13, Tspyl3, Depdc1b, Il13, Dnaaf19, Epb42, Rnf182, Fcmr, Glt6d2, Thap6, Supt7l, Zfp13, Nlk, Snx9, Pawr, Nuak2, Gna15, Isca2, Eef2, Cep55, Slc30a2, Mrps17, Supt20, Fbl,
Dio3, Nxpe2, Irf9, Apbb1ip, Ctdnep1, Zscan10, Or2bd2, Wsb1, Tmem86b, Gata1, Elp5, Il1bos, Parp16, Hmbox1, Htr4, 5730460C07Rik, Ppp2r1b, Dido1, Adgrf2, Gm4532, Slc16a10, Rn4.5s, Smim1, Hint1, Lpin1,
Gm4013, Hspa1a, BC003965, Usp48, Ccnt1, Hmgxb4, Inka1, Ripk2, E2f1, Arv1, Desi1, Akap8, Cdk14, Cltc, Gm15446, Rpl19, Mims2, Rbm39, Gm16287, Ctse, Zfp763, Or52d3, Otop3, Agbl1, Gdf9,
Clec14a, Tbkbp1, Gm4894, Vps53, Serpinb1b, Pik3r2, Elf5, Lamp1, Gm5129, Ache, Ccdc74a, Bcl2l13, Eml3, Or8a1b, Dnaaf10, Samsn1, Mpped1, Nfix, Fech, Rn45s, 4930413G21Rik, Rps26, Selplg, Csf2rb, Nckap5l,
Trim10, Izumo1, St6galnac1, EU599041, Otof, Chek2, Zfp772, Zfp207, Tcf3, Spint4, Ppp1r15a, 5033406O09Rik, Kif23, Mrpl15, Fbxw11, Pepf, H4c12, Ttc13, Rnf215, Gucd1, Mapk15, Kel, Uggt1, Cnppd1, Hipk4,
Atpaf2, 2010320M18Rik, Unc13a, Rbm27, Mc1r, Gga1, Lyl1, Eftud2, Rab8b, Krtap10-34, Mfsd1, 3000002C10Rik, Acot3, Gid4, Wnk4, Dvl2, Gfpt1, Snord37, Tedc1, Gm10825, Mir1247, Slc10a1, Epb41, Bzw2, Haspin,
1700020N18Rik, Shisa5, Ceacam3, Arsa, Tirap, 2700054A10Rik, Dio3os, Flt3l, Dux, Zfp385a, Cacng5, Slc25a23, Rec8, Cish, Gm14207, Uckl1os, Rps6kl1, Stt3a, Prr33, Sv2c, Fam117b, Pno1, Rom1, Cab39, Alpk3,
Prx, 1700030N03Rik, Parail, Arap3, Mvb12b, Ppox, Art4, Ptpn7, Etnk2, Rasal1, Ap1m1, Sp140l2, Slc4a1ap, Tmem59l, Zdhhc24, Snrpd3, Cryzl1, Sgf29, Retreg3, Spta1, Laptm5, Hmbs, Gm14164, Micall2, Rabgef1,
Anapc11, Brms1l, Gpr146, Tnfaip1, Gpx1, Dusp2, Stil, 1700001K19Rik, Mbd1, Lcn5, Crlf3, Wdr20, Hmgb1, Or2t26, Dagla, A630072M18Rik, Rsbn1l, Ccrl2, Il2rb, Eif2ak1, Catsper1, Obp2a, Ntng2, Il1b, Serpina1b,
Mgat4b, Rbbp6, Stk11, Bcl2, Lonp2, Gm20257, H4c1, Tspoap1, Kcne3, Spata16, Mettl3, Gng14, Zfp414, Crb3, Srgap2, Smad5, Retreg2, Sspn, Ly6f, Adhfe1, Tubg1, Ripor3
